Gene set: SBK1 human kinase ARCHS4 coexpression
Species: Homo sapiens
Database: Enrichr library ARCHS4 Kinases Coexp
Set type: genes whose expression correlates most with the named gene across public RNA-seq samples
Resource: http://amp.pharm.mssm.edu/archs4

Genes (299):
AC130709.1, ADAMTS7, ADCY1, ADGRB2, ADGRG1, ADGRL1, AFDN, AGAP1, AL121578.7, ANK3, ANKRD13B, ANKS1B, ANO8, APBA2, APC2, APLP1, ARHGAP33, ARK2C, ARL10, ARVCF, ATCAY, ATP9A, AUTS2, B4GALNT4, BASP1,
BCL9, BRSK1, BRSK2, CACNA1H, CACNB3, CACNG4, CACNG7, CACNG8, CADM3, CADM4, CAMSAP1, CARMIL3, CASTOR3P, CBARP, CCDC136, CCDC184, CCNI, CDH4, CDK5R1, CECR2, CELF3, CELF5, CELSR2, CELSR3, CENPV,
CHD5, CHRNA4, CLIP3, CMIP, CNIH2, CNTFR, CRACD, CRMP1, CSNK1E, CTNNA2, CTNND2, CTXN1, DBN1, DCHS1, DCLK1, DCLK2, DDAH2, DIRAS1, DISP3, DLGAP4, DNAJB8, DPF1, DPYSL4, DPYSL5, DRAXIN,
DTX3, DUSP8, DYNLL2, EBF3, EFS, EHMT2, ELAVL3, ELFN1, EVI5L, FAM131B, FAM171A2, FAM219A, FBLL1, FBN3, FIMP1, FOXO6, FSD1, GAL3ST4, GAP43, GARIN1B, GDAP1L1, GDI1, GNAO1, GNAS, GNAZ,
GNG4, GOLGA6L2, GOLGA6L22, GOLGA6L7, GPC2, GPR173, GPRIN1, GRIK5, GRIN2D, GRIPAP1, GTF2IP1, GTF2IP20, H1-9P, HCN4, HLA-F, HLA-V, IGLON5, IGSF9, INA, INSM1, IQCE, ISLR2, ITSN1, JPH4, KCNQ2,
KIF1A, KIF1B, KIF21B, KIF3A, KIF3C, KIF5C, KLC1, L1CAM, LHFPL4, LHX1, LHX2, LINGO1, LLGL1, LMTK3, LRRC4B, LRRC55, LRRN1, LSAMP, MAB21L3, MAGED4, MAGED4B, MAP1B, MAP2, MAP6, MAPK8IP1,
MAPT, MARCKSL1, MARK4, MAST1, MATCAP1, MEGF8, MEIS3, MEX3A, MEX3B, MGAT3, MIDN, MN1, MROH7, MTCL2, MVB12B, MYEF2, MYT1, NACAD, NAV1, NCAM1, NCAN, NDN, NFASC, NKAIN1, NLGN2,
NMNAT2, NOVA1, NPIPB4, NREP, NRXN2, NSG2, NUMBL, NYAP1, OLFM2, PACS2, PALM, PBX1, PCBP4, PCDH10, PCDHGB6, PCGF2, PCSK4, PDZD4, PEG10, PGM5P2, PHF2, PHF21B, PIANP, PIP4K2B, PLPPR3,
PODXL2, POU2AF1, POU3F3, PPFIA3, PPM1E, PRR36, PRRC2B, PRRT2, PSD2, PTOV1, PTPRS, RAB11FIP3, RAB6B, RBFOX2, RCOR2, REEP2, RERE, RGMA, RGS8, RHBDL3, RIMS4, RND2, RP11-325O24.5, RP11-382A20.3, RP11-478C6.4,
RP11-483E23.2, RP11-578F21.4, RP11-613H2.1, RP11-814E24.1, RP11-91K8.4, RP3-403A15.5, RPRM, RPS6KL1, SALL2, SAMD14, SCN3B, SCRT1, SDC3, SEPTIN3, SEZ6L2, SHISA7, SLC22A17, SLC8A2, SLIT1, SMARCA4, SMPD3, SOBP, SOCS7, SOX12, SPINK9,
SRCIN1, SRGAP3, SRRM3, SRRM4, SSBP3, STMN2, STMN3, STMN4, STOX2, SV2A, SYNGAP1, SYT5, TBC1D3B, TBC1D3I, TCAF1, TFAP2B, TLCD3B, TMCO5B, TMEFF1, TMEM121B, TMEM178B, TRIM46, TRIM67, TSPAN11, TSPAN18,
TTBK1, TTC3, TTC9B, TUBA1A, TUBB2A, TUBB2B, TUBB3, UCHL1, VANGL2, VHL, WNK2, WSCD1, XKR7, YLPM1, ZFHX2, ZFTA, ZIC1, ZNF358, ZNF423, ZNF532, ZNF608, ZNF618, ZSCAN18, ZSWIM9
